increased histone H3-K9 methylation during vegetative growth
Schizosaccharomyces pombe, PomBase single-locus phenotype annotations

A cellular process phenotype observed in the vegetative growth phase of the life cycle in which methylation of lysine at position 9 of histone H3 occurs to a greater extent than normal.

Identifier: FYPO:0000871
Synonyms: increased histone H3 K9 methylation during vegetative growth; increased histone H3K9me during vegetative growth; increased histone lysine H3 K9 methylation during vegetative growth
Parent terms: is a abnormal histone H3-K9 methylation during vegetative growth; is a increased histone methylation during vegetative growth
Child terms with annotated genes: increased histone H3-K9 dimethylation during vegetative growth (24); increased histone H3-K9 trimethylation during vegetative growth (8); increased histone H3-K9 methylation at protein coding gene during vegetative growth (1); increased histone H3-K9 methylation at heterochromatin island during vegetative growth (2); increased histone H3-K9 methylation at telomere during vegetative growth (2); increased histone H3-K9 methylation at mating type locus during vegetative growth (3); increased histone H3-K9 methylation at centromere during vegetative growth (3); increased histone H3-K9 methylation at rDNA during vegetative growth (4)

Genes whose perturbation gives this phenotype (1):
- sir2 (histone deacetylase, Sirtuin family, NAD-dependent Sir2): sir2delta (deletion, Western blot assay) PMID:18344406

Further genes annotated to more specific terms (35):
abo1, alp13, cay1, cbp1, cdc22, cid14, clr4, clr6, cnp1, dbl2, epe1, eri1, gad8, git3, iec5, leo1, lid2, lnp1, lsd1, lsd2, mlo3, msc1, mst2, raf1, rhp6,
rmn1, rpt4, rrp6, sap49, set1, spt6, swi6, tor1, tor2, ubc15
